Compound: methotrimeprazine
Species: Homo sapiens
Database: Probes & Drugs

Targets (25):
- CHRM3 (cholinergic receptor muscarinic 3): antagonist
- ADRA1A (adrenoceptor alpha 1A): antagonist; cellular pActivity 7.85
- CHRM4 (cholinergic receptor muscarinic 4): antagonist
- DRD3 (dopamine receptor D3): antagonist; biochemical pActivity 7.72
- CHRM5 (cholinergic receptor muscarinic 5): antagonist
- ADRA2C (adrenoceptor alpha 2C): antagonist
- PDR5: biochemical pActivity 5.02
- DRD4 (dopamine receptor D4): antagonist; drug target
- KCNH2 (potassium voltage-gated channel subfamily H member 2): biochemical pActivity 4.96
- DRD5 (dopamine receptor D5): antagonist
- HRH1 (histamine receptor H1): antagonist
- CHRM2 (cholinergic receptor muscarinic 2): antagonist; biochemical pActivity 5.77
- ADRA1D (adrenoceptor alpha 1D): antagonist
- PTGS1 (prostaglandin-endoperoxide synthase 1): biochemical pActivity 4.95
- ADRA2B (adrenoceptor alpha 2B): antagonist
- DRD1 (dopamine receptor D1): antagonist; biochemical pActivity 6.91
- ADRA2A (adrenoceptor alpha 2A): antagonist; biochemical pActivity 5.68
- OPRM1 (opioid receptor mu 1): biochemical pActivity 4.87
- HTR1A (5-hydroxytryptamine receptor 1A): biochemical pActivity 5.55
- TBXA2R (thromboxane A2 receptor): cellular pActivity 4.58
- HTR2C (5-hydroxytryptamine receptor 2C): antagonist
- DRD2 (dopamine receptor D2): antagonist; drug target
- ADRA1B (adrenoceptor alpha 1B): antagonist
- CHRM1 (cholinergic receptor muscarinic 1): antagonist; cellular pActivity 6.48
- HTR2A (5-hydroxytryptamine receptor 2A): antagonist
